Gene list: BTBD9
Species: Homo sapiens
Database: Enrichr library BioPlex 2017
Set type: proteins that physically interact with the named protein or belong to its complex
Resource: http://bioplex.hms.harvard.edu/

Genes (15):
- ATP2B2 (ATPase plasma membrane Ca2+ transporting 2)
- ATP6V1G1 (ATPase H+ transporting V1 subunit G1)
- BSPRY (B-box and SPRY domain containing)
- CBR3 (carbonyl reductase 3)
- EXOSC1 (exosome component 1)
- GLMN (glomulin)
- GPRC5C (G protein-coupled receptor class C group 5 member C)
- KIAA1143 (KIAA1143)
- MSRB3 (methionine sulfoxide reductase B3)
- PDIA6 (protein disulfide isomerase family A member 6)
- PPP1R21 (protein phosphatase 1 regulatory subunit 21)
- RAD23B (RAD23 nucleotide excision repair protein B)
- SEPTIN3 (septin 3)
- UBXN1 (UBX domain protein 1)
- USP25 (ubiquitin specific peptidase 25)
